Curated Gene Ontology annotations of one organism
Evidence codes: EXP inferred from experiment

cell surface (cellular component, GO:0009986)
- gapA (Adhesin P1): located in, EXP PMID:8613358

Organism: Mycoplasmoides gallisepticum
